Disease: craniosynostosis 7
Species: Xenopus laevis
Database: Alliance of Genome Resources disease annotations
Description: A craniosynostosis characterized by skull deformity and the inability of the skull's growth to keep up with the developing brain that has material basis in a weakly penetrant heterozygous mutation in the SMAD6 gene on chromosome 15q22, typically with the risk allele of a common variant near the BMP2 gene on chromosome 20p12, resulting in potential intracranial pressure elevation.
Identifier: DOID:0060912
Synonyms: craniosynostosis 7, digenic; CRS7; CRS7, DIGENIC
Parent terms: is a digenic disease; is a craniosynostosis
Evidence codes: IEA electronic annotation

Associated genes (3):
- smad6.2.L (SMAD family member 6, gene 2 L homeolog): implicated via orthology, IEA based on SMAD6 (Hsa)
- smad6.L (SMAD family member 6 L homeolog): implicated via orthology, IEA based on SMAD6 (Hsa)
- smad6.S (SMAD family member 6 S homeolog): implicated via orthology, IEA based on SMAD6 (Hsa)
